# positive regulation of interleukin-1 production

Organism: Gallus gallus
Source: Gene Ontology annotations
Aspect: biological process
Evidence codes: IEA electronic annotation

Any process that activates or increases the frequency, rate, or extent of interleukin-1 production.

Genes annotated directly: involved in, IEA (5):
PANX1 PANX2 PANX3 TLR4 TMED10

Further genes annotated to more specific terms (11):
HSPB1, PCASP1, STAT3, P2RX7, JAK2, C1orf106, CASP8, APP, CD36, MYD88, ISL1

Identifier: GO:0032732
Synonyms: positive regulation of IL-1 production; up regulation of interleukin-1 production; up-regulation of interleukin-1 production; upregulation of interleukin-1 production
Parent terms: is a positive regulation of cytokine production; is a regulation of interleukin-1 production
Regulates: positively regulates interleukin-1 production
Child terms with annotated genes: positive regulation of interleukin-1 alpha production (1); positive regulation of interleukin-1 beta production (13)
